Organism: Mus musculus
Source: miEAA, NPInter precursor

microRNAs (4):
mmu-mir-132, mmu-mir-212, mmu-mir-27a, mmu-mir-27b

microRNA set: NONMMUG007233
